NAD+-protein mono-ADP-ribosyltransferase activity
Xenopus tropicalis, Gene Ontology annotations

Catalysis of the reaction: amino acyl-[protein] + NAD+ = H+ + (ADP-D-ribosyl)-amino acyl-[protein] + nicotinamide.

Identifier: GO:1990404
Synonyms: protein ADP-ribosylase activity; protein mono-ADP-ribosyltransferase activity
Parent terms: is a pentosyltransferase activity; is a catalytic activity, acting on a protein
Child terms with annotated genes: NAD+-protein-arginine ADP-ribosyltransferase activity (9); NAD+-protein-aspartate ADP-ribosyltransferase activity (2); NAD+-protein-glutamate ADP-ribosyltransferase activity (3)
Aspect: molecular function
Evidence codes: IBA biological aspect of ancestor; IEA electronic annotation

Genes annotated directly (1):
- parp1 (poly(ADP-ribose) polymerase 1): enables, IEA

Genes annotated directly: enables, IBA (9):
- fmnl2 (formin like 2)
- LOC100490338 (protein mono-ADP-ribosyltransferase PARP12)
- LOC100494987 (protein mono-ADP-ribosyltransferase TIPARP)
- LOC101732240 (protein mono-ADP-ribosyltransferase TIPARP)
- LOC100489821
- parp12.3 (poly(ADP-ribose) polymerase family member 12)
- tiparp (TCDD inducible poly(ADP-ribose) polymerase)
- LOC100494827 (protein mono-ADP-ribosyltransferase TIPARP)
- LOC100489490

Further genes annotated to more specific terms (11):
art1, art1.2, art1.3, art5, art5l.3, LOC100493422, LOC116408723, LOC116408937, parp2, parp3, XB5799088
